Heart - Atrial Appendage Male 60-69
Homo sapiens, Enrichr library GTEx Tissues V8 2023

Set type: genes expressed above or below average in a tissue or tissue sample
Resource: https://gtexportal.org/home/

Up-regulated or higher (100):
ACTC1, ADAMTS7, ADAMTSL2, ALPK2, ANKRD1, ASPG, BAMBI, BMP10, C14orf180, C17orf107, CASQ2, CCDC141, CHRNE, CIB2, COLQ, CORIN, CPNE5, CPT1B, CRIP2, CYP2J2, CYSLTR2, DAND5, DHRS7C, DKK3, DOK7,
EIF1AY, EIF1B, ENG, FABP3, FAM78A, FBLN2, FBXO40, FGF12, GATA4, GRXCR2, HCN4, HHATL, HRC, HSPB2, HSPB3, HTRA3, IGSF5, ITGB1BP2, KRABD3, LAPTM4B, MYBPC3, MYBPHL, MYH6, MYH7B, MYL4,
MYL7, MYLK3, MYOZ2, MYZAP, NDUFA11, NDUFAB1, NEBL, NES, NKX2-5, NMRK2, NPPA, NPPB, NRTN, OR10P1, OTOGL, PABPC4L, PAM, PCOLCE2, PLA2G5, POPDC2, PRKAG2, PRR32, PXDNL, RABGAP1L, RBM20,
RBPMS2, RD3L, RILPL1, RNF207, S100A1, SBK2, SBK3, SCN5A, SHD, SLC25A4, SLC4A3, SMPX, SSTR5, TBX20, TBX5, TECRL, TMEM182, TMT1B, TNNI3K, TNNT2, TRIM55, TSPAN18, UQCRB, VASH1, WNK2
